# PMC4496176-oncotarget-06-8687-s003.xls-breast Down-Regulated-00520 Amino Sugar And Nucleotide Sugar Metabolism 29

Organism: Homo sapiens
Source: Enrichr library Rummagene signatures
Set type: gene sets mined from supplementary tables of open-access papers
Resource: https://rummagene.com/

Labelled down (17):
YY1 EGR3 FOXI1 IRF7 SPZ1 TCF3 GLI1 SREBF1 CCDC6 SF1 RREB1 TEF ATF3 TBX5 NR1I2 FOXQ1 MYB

Study: PMC4496176
